Organism: Homo sapiens
Source: Enrichr library lncHUB lncRNA Co-Expression
Set type: genes whose expression correlates most with the named gene across public RNA-seq samples
Resource: https://amp.pharm.mssm.edu/lnchub/

Genes (100):
- MED27 (mediator complex subunit 27)
- TEN1 (TEN1 subunit of CST complex)
- LRRC28 (leucine rich repeat containing 28)
- HYPK (huntingtin interacting protein K)
- NDUFAF8 (NADH:ubiquinone oxidoreductase complex assembly factor 8)
- RGPD2 (RANBP2 like and GRIP domain containing 2)
- OGFOD2 (2-oxoglutarate and iron dependent oxygenase domain containing 2)
- SURF2 (surfeit 2)
- CEBPA (CCAAT enhancer binding protein alpha)
- A1BG (alpha-1-B glycoprotein)
- VTN (vitronectin)
- DNLZ (DNL-type zinc finger)
- GALK1 (galactokinase 1)
- CDC26 (cell division cycle 26)
- C8G (complement C8 gamma chain)
- AMBP (alpha-1-microglobulin/bikunin precursor)
- PLGLB1 (plasminogen like B1)
- FAM174C (family with sequence similarity 174 member C)
- ORM2 (orosomucoid 2)
- ASGR1 (asialoglycoprotein receptor 1)
- DDTL (D-dopachrome tautomerase like)
- PPCDC (phosphopantothenoylcysteine decarboxylase)
- PMVK (phosphomevalonate kinase)
- TZMP1 (transition zone microprotein 1)
- CCL25 (C-C motif chemokine ligand 25)
- GPATCH3 (G-patch domain containing 3)
- DGCR6L (DiGeorge syndrome critical region gene 6 like)
- PRADC1 (protease associated domain containing 1)
- DHRS4 (dehydrogenase/reductase 4)
- FLT3LG (fms related receptor tyrosine kinase 3 ligand)
- TRAF2 (TNF receptor associated factor 2)
- XPA (XPA, DNA damage recognition and repair factor)
- TP53AIP1 (tumor protein p53 regulated apoptosis inducing protein 1)
- PMFBP1 (polyamine modulated factor 1 binding protein 1)
- FOXN1 (forkhead box N1)
- FAM240C (family with sequence similarity 240 member C)
- ATOX1 (antioxidant 1 copper chaperone)
- RBFA (ribosome binding factor A)
- FUOM (fucose mutarotase)
- EXOC3L4 (exocyst complex component 3 like 4)
- XTBD1 (XRN2 binding domain containing 1)
- C16orf95 (chromosome 16 open reading frame 95)
- CALML3 (calmodulin like 3)
- PSMB11 (proteasome subunit beta 11)
- APOC1 (apolipoprotein C1)
- TAMM41 (TAM41 mitochondrial translocator assembly and maintenance homolog)
- PSMC3IP (PSMC3 interacting protein)
- PET100 (PET100 cytochrome c oxidase chaperone)
- OXCT2 (3-oxoacid CoA-transferase 2)
- ETFB (electron transfer flavoprotein subunit beta)
- HINT2 (histidine triad nucleotide binding protein 2)
- DHRS4L2 (dehydrogenase/reductase 4 like 2)
- LTB4R2 (leukotriene B4 receptor 2)
- SH2D7 (SH2 domain containing 7)
- JOSD2 (Josephin domain containing 2)
- TSLIG1 (tRNA splicing ligase complex subunit 1)
- HSCB (HscB mitochondrial iron-sulfur cluster cochaperone)
- NUDT1 (nudix hydrolase 1)
- ETV2 (ETS variant transcription factor 2)
- MRPL52 (mitochondrial ribosomal protein L52)
- APOC4-APOC2 (APOC4-APOC2 readthrough (NMD candidate))
- GAMT (guanidinoacetate N-methyltransferase)
- HRAS (HRas proto-oncogene, GTPase)
- PTTG2 (pituitary tumor-transforming 2)
- INKA1 (inka box actin regulator 1)
- ASGR2 (asialoglycoprotein receptor 2)
- SELENOO (selenoprotein O)
- SAC3D1 (SAC3 domain containing 1)
- INAFM1 (InaF motif containing 1)
- C17orf100 (chromosome 17 open reading frame 100)
- DDT (D-dopachrome tautomerase)
- HSPB9 (heat shock protein family B (small) member 9)
- GSTO1 (glutathione S-transferase omega 1)
- SLC66A2 (solute carrier family 66 member 2)
- DNAJC17 (DnaJ heat shock protein family (Hsp40) member C17)
- RGPD1 (RANBP2 like and GRIP domain containing 1)
- TM4SF5 (transmembrane 4 L six family member 5)
- C1orf50 (chromosome 1 open reading frame 50)
- F2 (coagulation factor II, thrombin)
- LYSMD4 (LysM domain containing 4)
- NDUFS6 (NADH:ubiquinone oxidoreductase subunit S6)
- LSMEM2 (leucine rich single-pass membrane protein 2)
- MRPL27 (mitochondrial ribosomal protein L27)
- COMMD4 (COMM domain containing 4)
- SLA2 (Src like adaptor 2)
- TIMM8A (translocase of inner mitochondrial membrane 8A)
- MRPS11 (mitochondrial ribosomal protein S11)
- TMEM86B (transmembrane protein 86B)
- MGMT (O-6-methylguanine-DNA methyltransferase)
- APOC2 (apolipoprotein C2)
- MRPL54 (mitochondrial ribosomal protein L54)
- CYP2C18 (cytochrome P450 family 2 subfamily C member 18)
- ZFAND2B (zinc finger AN1-type containing 2B)
- FRG1 (FSHD region gene 1)
- CLDND2 (claudin domain containing 2)
- ALG1L1P (ALG1 like 1, pseudogene)
- MRPL46 (mitochondrial ribosomal protein L46)
- LTB4R (leukotriene B4 receptor)
- NDUFB1 (NADH:ubiquinone oxidoreductase subunit B1)
- SDHAF1 (succinate dehydrogenase complex assembly factor 1)

Gene list: SMAD5-AS1
